Relations of Homo sapiens CD109 in curated interaction databases, through Pathway Commons

CD109 interacts with ACTB (IntAct/BioGRID) [PMID 26496610]; ALKAL2 (BioGRID) [PMID 33961781]; ANLN (BioGRID) [PMID 31586073]; BMI1 (IntAct) [PMID 34316702]; CANX (BioGRID) [PMID 35271311]; CAPN1 (IntAct/BioGRID) [PMID 28514442, 33961781]; CAPN2 (BioGRID) [PMID 33961781]; CCDC85C (BioGRID) [PMID 33961781]; CCL22 (IntAct/BioGRID) [PMID 28514442]; CELA2B (BioGRID) [PMID 26186194]; CHMP4B (BioGRID) [PMID 31586073]; CIT (BioGRID) [PMID 31586073]; CMA1 (BioGRID) [PMID 33961781]; CXCL5 (BioGRID) [PMID 33961781]; CYP19A1 (IntAct/BioGRID) [PMID 28514442]; DEFA5 (IntAct/BioGRID) [PMID 28514442]; DEFB135 (BioGRID) [PMID 33961781]; DHFR2 (BioGRID) [PMID 33961781]; DKKL1 (IntAct/BioGRID) [PMID 28514442]; DNASE1L1 (BioGRID) [PMID 33961781]; ECT2 (BioGRID) [PMID 31586073]; EDDM3A (BioGRID) [PMID 33961781]; EGFR (BioGRID) [PMID 25724945]; EMC1 (BioGRID) [PMID 27342126]; EMC2 (BioGRID) [PMID 27342126].
CD109 interacts with ENPP7 (IntAct/BioGRID) [PMID 28514442, 33961781]; ERLIN2 (IntAct/BioGRID) [PMID 26186194, 28514442]; ESR2 (BioGRID) [PMID 29509190]; FBXO2 (BioGRID) [PMID 33961781]; FBXO6 (BioGRID) [PMID 32409323]; FCGR3B (IntAct/BioGRID) [PMID 26186194, 28514442]; GJB7 (IntAct/BioGRID) [PMID 28514442]; GPRC6A (BioGRID) [PMID 26496610]; HDAC6 (BioGRID) [PMID 35676659]; HYOU1 (BioGRID) [PMID 33961781]; IFNA21 (IntAct/BioGRID) [PMID 28514442, 33961781]; IFNE (IntAct/BioGRID) [PMID 28514442, 33961781]; ISLR (BioGRID) [PMID 26186194]; KIF14 (BioGRID) [PMID 31586073]; KIF20A (BioGRID) [PMID 31586073]; KIF23 (BioGRID) [PMID 31586073]; LGALS1 (BioGRID) [PMID 33961781]; LGALS3 (IntAct/BioGRID) [PMID 26186194, 28514442, 33961781]; LGALS9 (IntAct/BioGRID) [PMID 26186194, 28514442, 33961781]; MAPRE1 (IntAct/BioGRID) [PMID 26496610]; MMGT1 (BioGRID) [PMID 27342126]; MMP19 (BioGRID) [PMID 33961781]; MTDH (BioGRID) [PMID 22199357]; MTUS2 (IntAct/BioGRID) [PMID 28514442]; MYC (BioGRID) [PMID 35013218].
CD109 interacts with MYH9 (IntAct/BioGRID) [PMID 26496610]; MYO5C (IntAct/BioGRID) [PMID 26496610]; NDP (BioGRID) [PMID 33961781]; NMS (BioGRID) [PMID 33961781]; NUPR1 (BioGRID) [PMID 32780723]; ODAPH (IntAct/BioGRID) [PMID 28514442]; PCDHGC3 (IntAct/BioGRID) [PMID 28514442]; PIK3CA (IntAct) [PMID 34591642]; PKP1 (BioGRID) [PMID 33961781]; PLA2G5 (BioGRID) [PMID 33961781]; PLCXD3 (BioGRID) [PMID 33961781]; PLD4 (BioGRID) [PMID 35007762]; PPP1R13B (BioGRID) [PMID 33961781]; PRSS33 (IntAct/BioGRID) [PMID 28514442, 33961781]; PRSS37 (IntAct/BioGRID) [PMID 28514442]; PSCA (BioGRID) [PMID 33961781]; PTPRK (IntAct/BioGRID) [PMID 26186194, 28514442, 33961781]; PTPRO (BioGRID) [PMID 28675297]; RLN1 (BioGRID) [PMID 33961781]; RNASE13 (BioGRID) [PMID 26186194]; RNASE4 (BioGRID) [PMID 33961781]; RNF144A (BioGRID) [PMID 29212245]; RNF38 (BioGRID) [PMID 30836988]; SCARB2 (IntAct/BioGRID) [PMID 30833792]; SCGB1D1 (IntAct/BioGRID) [PMID 28514442, 33961781].
CD109 interacts with SCGB1D4 (IntAct/BioGRID) [PMID 28514442, 33961781]; SEPTIN9 (BioGRID) [PMID 30975701]; ST8SIA4 (IntAct/BioGRID) [PMID 28514442]; SYNPO (IntAct/BioGRID) [PMID 26496610]; TAFA2 (BioGRID) [PMID 33961781]; TAFAZZIN (IntAct/BioGRID) [PMID 26186194, 28514442, 33961781]; TGOLN2 (BioGRID) [PMID 35696571]; TMEM106B (BioGRID) [PMID 33545068]; TMEM185A (BioGRID) [PMID 26186194]; TRIM25 (BioGRID) [PMID 29117863]; UCN3 (BioGRID) [PMID 33961781]; VIRMA (BioGRID) [PMID 29507755]; VMP1 (IntAct/BioGRID) [PMID 30833792]; ZBTB18 (IntAct) [PMID 35800763]; ZDHHC5 (IntAct) [PMID 31402609].